Term: pneumothorax
Species: Homo sapiens
Database: DISEASES (Jensen lab), knowledge channel; confidence from 1 to 5
Description: A pleural disease that is characterized as an abnormal collection of air in the pleural space between the lung and the chest wall.
Identifier: DOID:1673
Synonyms: pressure pneumothorax; spontaneous pneumothorax; tension pneumothorax
Parent terms: is a pleural disease
Child terms with annotated genes: primary spontaneous pneumothorax (1)

Genes annotated directly (1):
- FLCN (folliculin): confidence 5, MedlinePlus
